hsa-miR-3119
Homo sapiens, Harmonizome dataset TargetScan Predicted Conserved microRNA Targets

Link: http://www.targetscan.org/cgi-bin/targetscan/vert_70/targetscan.cgi?mirg=hsa-miR-3119
Set type: microRNA
Association: target gene-microRNA associations predicted using conserved miRNA seed sequences
Measurement: association by computational motif search

Genes (682):
SNRNP40, MRPS25, PALS1, PGGT1B, TRPC1, MGAT4A, CALML4, CERCAM, ETNK1, METTL9, MAN2A1, VAT1, ANGPTL2, BCAP29, EMP2, XBP1, GRM4, PTPRT, IKZF3, ENTPD4, C16orf90, RAB6A, APLF, TSPAN31, FASTKD5,
WTAP, HNRNPK, PIM2, KTN1, CAAP1, BNC1, KIF3A, TENM3, DNAJB5, IRF2BP2, UBE2O, ABCE1, MAP3K20, CHORDC1, PPP6C, BMAL1, CCNQ, MIER1, CEP44, ZNF428, RASL11B, BRWD1, DLX6, CNEP1R1, CMTM3,
TRAT1, CD68, GRAMD2A, NAA30, LIFR, TNNT2, HOXC9, HMOX2, PABPC4, FNIP1, BECN1, FZD2, MYO1C, GRIA3, NPDC1, SIRT1, ATG14, PTBP1, LONRF1, FOXN3, MAN1A1, ILRUN, OPALIN, CNIH1, BCORL1,
LAMP2, CCDC134, TMEM237, NRF1, NKRF, RBAK, KIAA0586, DEPTOR, SLC7A14, NCKIPSD, RASSF10, EIF4EBP1, KCNN3, AK3, SLC25A28, SH3BGRL2, ZPLD1, SLC6A8, TRMT10A, SDCBP, HOXA10, ZNF302, ARHGAP19, ACE, CNOT12,
TCF19, PCSK2, ETV1, CHST11, SEC14L4, FAM177A1, CCDC186, PRR16, MOB1B, MAP3K21, PRKAR2B, MFAP5, SMARCC2, ILDR2, ACHE, PHC3, ARHGEF7, ASXL3, KLF4, C19orf81, TMEM64, ETV6, CNOT1, ACTR3B, BNIP2,
RCBTB2, CNGA3, PPP4R3A, FAM204A, FZD4, ARK2C, SPCS3, PPM1E, RAB1B, CAP2, MXD3, ZNF655, CBX5, TLDC2, KIF3B, CORIN, COL1A1, ZMAT1, CAMKK1, SUSD5, PIK3CD, STK38L, LANCL2, SOS2, PLXND1,
CD47, GOSR2, SMARCA2, NR3C2, LRP8, RAP1B, SLC6A3, GDAP1L1, NT5C2, HDLBP, WAPL, TGFB3, SPSB1, ACAP2, RIN3, CNKSR3, NUMB, ZFAND3, TTBK1, ATP6V1C2, MAP3K12, APAF1, ZFP14, FHIP2A, FBXO21,
LNPEP, EDEM3, GCLC, SNX16, ANKRD17, SCUBE3, MYO5A, KRR1, RICTOR, TNRC18, DOLPP1, TCF7L2, FMOD, RAB10, KHSRP, RAP2B, HS6ST3, FRMD4A, AMFR, SETBP1, FBXL3, CLDN12, MAPK10, CD2BP2, GULP1,
SMIM13, PTPN14, UBE2N, CDC14B, SP8, PDCL, SMC1A, AGFG1, CNOT6L, MCM10, TXNIP, LINC03122, MDGA1, AKAP6, TLN2, RNF216, GTF2H5, IRF2, SPEG, GEMIN8, COL5A1, DZIP1, PAK5, KCNK15, ATXN7L3,
OPHN1, PDE8B, LRRC49, TSHZ2, ZNF148, SLC12A2, RAP1GDS1, SORL1, OTP, RLIM, RABL3, GOLPH3L, PHOSPHO1, FRMD6, ZNF629, C1orf198, PHF21A, SP3, DPF2, PBX2, AQP9, SMAD4, FKBP14, CPLX2, ZNFX1,
TRAF5, MOSMO, NUP153, NAGS, KIAA1549, NANOS1, AAGAB, GDI2, NIBAN2, TTC28, ESRP2, TIMP2, FOXO1, ZFX, TBX5, PTP4A1, FAXC, PEA15, HCN1, SCD, ALDH18A1, SMAD5, ZFHX4, GPC1, KDM4C,
MAPKAPK3, CNBP, SEC61A1, ADCYAP1, PJA2, PDE5A, FOXN2, DNAJC27, RAB26, GTPBP10, SEC62, STEEP1, IREB2, YWHAQ, CASS4, ANXA7, ZEB2, ZFY, SIK1, MEGF11, GLRX5, RBM5, NCLN, COG5, MELTF,
SOX1, FZD1, TSEN54, CMTM4, ADARB2, AKIP1, PTK2, RAPGEF5, FECH, ZNF236, C2orf15, HIPK1, JAKMIP2, RNF138, CACNA2D4, ARHGAP5, BACH1, VPS13A, TRAM2, CASK, ZNF568, MEF2A, LEF1, NFATC3, SLC25A32,
MGME1, PRRX1, TRPM4, SHFL, BTBD3, FOSL2, CADM1, HNRNPD, C6orf120, RRP1B, DHODH, JDP2, UNC13A, MLLT11, MAGOHB, ZNF385B, ANP32E, ZNF667, DNAJC14, SNX18, MEIS1, NRIP1, TMEM263, GK5, TOPORS,
LUC7L3, APC, STYX, MTMR12, PURA, PRRG1, KCND1, QKI, NUDT4, USP13, BAZ2B, RCOR3, PDE7A, PLXNA2, RBBP4, HAPSTR1, RGL1, KANSL1L, AP3M2, MFSD6, TMEM184C, OPN5, SLC49A4, PDHX, ATP2C1,
KCNMA1, ZNF664, AMPD3, MACROD2, MAFG, KCNAB3, NMT1, SLC30A1, CUX2, ILF3, NHSL3, CBL, ST3GAL1, AMIGO3, CHRM1, NAMPT, SPATA13, ZNF81, IPPK, RPRD2, SFXN3, STAG3L4, MYOZ2, ENTPD1, USP12,
JARID2, KDM1B, C18orf63, ATOH8, MAF, NUCKS1, GSE1, CABLES2, SYNCRIP, PPP1R9A, VLDLR, HOXB8, CIMAP2, GLYCTK, IL11, SRGAP2, CPD, SRF, DLEU7, SORT1, ZBTB46, SLC4A8, PCYT1B, ANGEL1, CNTD1,
MTMR14, APLN, PPP1CC, USP27X, AKAP1, UBR1, WSCD2, CPLX1, RACGAP1, KCNC4, ADO, NHLRC2, ZNF385A, MTDH, OSBPL8, PHF8, MAPRE2, CISD3, AP3M1, RASAL2, SPOCK1, NRXN1, CDR2L, VTI1A, UBN2,
EPHA7, KCNK3, STXBP5L, NEK6, KAT6A, SON, ST8SIA3, CDK14, ZFP90, POLR1D, UHMK1, CACNA1E, CA7, SLC35F1, CLCN5, IGDCC4, GCLM, SMU1, UBOX5, LPGAT1, POP1, CAPRIN1, CIC, CNTNAP1, MAP3K3,
MBD1, ITGA10, ATP6V1C1, OSBPL5, KMT2C, TRPM7, FHDC1, TMEM140, SMARCE1, SAP18, LIMK1, LRCH1, TMEM248, IFT70A, SHISA7, NIBAN1, PDE8A, CAMK1G, RAB39B, CORO6, RFX5, TFCP2L1, USP37, SNX27, SP1,
ADRA2A, CAVIN1, CCNYL1, SYNRG, RAPGEF6, TTC39C, ATP2B3, FKBP1A, MTMR3, GLDN, GIGYF2, ELOA, KLF3, B4GALNT1, TPD52, KLF13, KCNJ2, ASPH, CADM4, DPF1, FOXK1, PTPMT1, ABTB2, CALCOCO1, AP2M1,
CC2D1B, DESI1, ELL2, ZCCHC24, XYLT1, CELSR2, PLCXD3, PPTC7, GRAMD4, KCTD10, IRF1, TM2D2, FBXO33, RAPGEF3, CTTNBP2NL, NCMAP, KMT5C, FKBP5, ZNF362, SZRD1, GPR180, EFNB2, EPB41, LMLN, DCP1A,
ADAM11, ZNF518A, FGB, SORBS1, NXT2, GLIS3, MCFD2, MAML1, FOXP2, WIPF1, DUSP8, RAB14, SCRT1, CTDSP2, FGF5, MLLT6, PELI2, CALN1, ZFAND5, SETD7, AFF1, KCMF1, OPCML, SLC12A6, PLA2G4E,
SSH1, GCNT2, MEGF9, ARFGEF3, BCL2, METTL8, ZBTB44, ADAM12, TSPAN9, MTF1, CFAP263, ADCY7, LZTR1, ENAH, BPNT2, GJC1, AUTS2, GATAD2B, ZBTB18, KLF16, TRIM66, ZNF618, DUSP4, ADCYAP1R1, DNAAF9,
TRMT9B, SLC24A2, SUDS3, BSN, BCL11B, SYNGAP1, SLC4A5, CHIC1, MIER2, PRDM16, SNTB2, SNPH, INO80D, LRRC8B, FRMPD4, ST8SIA2, DCUN1D5, TMED10, GALNT10, SYT2, EVI5, TET3, ESS2, UBA6, KMT2D,
BMPR2, FAM120C, NCOA7, AQP2, GSK3B, EXOC5, SCNN1A, MBD2, DHCR24, NFIA, SNAP29, FZD3, CCNT2, ARL3, GSPT1, ATP2B2, AP3S2, LDLRAD4, ARPIN-AP3S2, ZCCHC14, GFRA1, ENTPD7, RUNX2, PGM2L1, NUFIP2,
MED1, DENND5B, PGR, ELK4, ONECUT2, RBFOX2, PACSIN1, PTPRD, TEAD1, CELSR1, CEP41, IGF2BP1, WIPF2, NUDT21, RORA, C3orf70, SCN2B, LRATD1, CELF2, AAK1, SPRED1, AKAP19, LIMD1, CCDC85C, SOX12,
CALU, CADM2, RUBCN, CCND2, SDK2, TMEM185B, ANKRD52
